# positive regulation of monocyte differentiation

Organism: Xenopus tropicalis
Source: Gene Ontology annotations
Aspect: biological process
Evidence codes: IBA biological aspect of ancestor

Any process that activates or increases the frequency, rate or extent of monocyte differentiation.

Genes annotated directly (1):
- il34 (interleukin 34): involved in, IBA

Identifier: GO:0045657
Synonyms: up regulation of monocyte differentiation; up-regulation of monocyte differentiation; upregulation of monocyte differentiation
Parent terms: is a positive regulation of myeloid leukocyte differentiation; is a regulation of monocyte differentiation
Regulates: positively regulates monocyte differentiation
